# mmu-miR-127-5p

Organism: Mus musculus
Source: RegNetwork

Targets (29):
Ankrd33b, Arhgap24, Ass1, Cand1, Cds2, Cdv3, Cul3, Cx3cr1, Ezh2, Fn1, Fndc1, Hmgb2, Hmgb3, Hnrnpr, Kansl1, Map7d2, Mmel1, Nrp1, Pik3r1, Prdm6, Prr13, Rnf144a, Smarcd1, Smo, Tbx6,
Ubap2l, Upf1, Wif1, Wtap
